Set: phosphatidylinositol 3-kinase signaling (GO:0014065)
Species: Drosophila melanogaster
Database: FlyEnrichr library GO Biological Process GeneRIF
Set type: genes linked to the term through PubMed papers that mention both

Genes (11):
Pi3K68D, InR, htl, 192347, mTor, Buffy, ptc, Akt, Pi3K92E, Lkb1, HDAC3
